Mouse Motor Cortex-cluster-Opalin+ Oligodendrocyte 3
Mus musculus, Enrichr library Azimuth 2023

Set type: marker genes of a cell type
Resource: https://azimuth.hubmapconsortium.org/

Genes (9):
Kank1 Man1a Mbp Nckap5 Opalin Pcdh7 Plp1 Prr5l St18
